Organism: Mus musculus (genes given as human orthologs)
Source: Harmonizome dataset MPO Gene-Phenotype Associations
Set type: phenotype
Association: gene-phenotype associations from phenotyping studies of knockout mice
Measurement: association by various assays depending on phenotype

Genes (146):
MYOG, MTHFR, CLEC3B, ZDHHC13, QRFPR, PARL, DUSP3, CHD2, FGF18, CLCN1, TGFBR1, ACAN, EWSR1, ITGA7, PLP1, TIMM23, KDM4B, HELLS, DSCAM, SFN, ATR, STAG1, COL12A1, ANKRD11, SLC20A2,
GAA, ERCC1, DLL3, FBXO45, FLNB, PPIB, NDUFS4, LTBP3, TRAFD1, PTHLH, NSUN2, NPR3, LMNA, WNT3A, ARL6IP5, ATXN1L, CHRNA1, SQSTM1, THBS2, CHAT, SLC18A3, MYSM1, HYDIN, CNP, PTCH1,
SUMF1, IDUA, TP53, COL10A1, VCP, BUB1B, IFT38, CNTNAP1, SELENON, NEB, HIP1, MMP14, TOP2B, THBS1, ANP32B, CCR10, PAX1, TP63, MYMK, SETD1A, MECOM, SLC30A5, FGFR3, RYR1, ZMPSTE24,
SIRT6, TOM1L2, LARGE1, MTM1, POLG, RXRA, CISD2, CACNA1S, ANKH, TERC, MTF2, SIRT7, NOG, KL, GRHL3, ATXN1, FAT4, KY, MUSK, CDK5RAP2, INS, SAMD4A, ACP2, SLC26A2, TNFSF11,
ATXN7, EFEMP1, PLA2G6, IREB2, LAMA2, GTF2IRD1, TNFRSF11A, RB1, NOTCH3, HOXC9, FBN1, TGFB1, MYH1, ZIC3, SLC39A13, EPG5, COL1A2, NEU1, ZIC1, ERCC2, SH3PXD2B, PSAP, CLCN5, PRKN, FSHR,
RAI1, PLCB1, MAPK6, TBX1, TTN, IRAK3, FTO, CLCN3, ARHGAP1, PCMT1, NFIX, UNCX, SLC25A21, CDC14B, MECP2, TGFBR2, KMT5B, CDO1, SMAD3, UCHL1, COL5A2

Gene set: kyphosis
Exaggerated anterior convexity of the thoracic vertebral column. (Human Phenotype Ontology, HP_0002808)
Link: http://www.informatics.jax.org/searches/Phat.cgi?id=MP:0000160
